# Meckel syndrome 1

Organism: Xenopus laevis
Source: Alliance of Genome Resources disease annotations
Evidence codes: IEA electronic annotation

A Meckel syndrome that has material basis in an autosomal recessive mutation of the MKS1 gene on chromosome 17q22.

Associated genes (1):
- mks1.L (Meckel syndrome, type 1 L homeolog): implicated via orthology, IEA based on MKS1 (Hsa)

Identifier: DOID:0070115
Synonyms: dysencephalia splachnocystica; dysencephalia splanchnocystica; Gruber syndrome; Meckel-Gruber syndrome, type 1; Meckel syndrome type 1; Meckel syndrome type1
Parent terms: is a Meckel syndrome; is a polycystic kidney disease; is a Encephalocele; is a Ciliary Motility Disorders
